chromatin-mediated maintenance of transcription
Homo sapiens, miEAA, miRPathDB GO Biological process mature

microRNAs (6):
- hsa-miR-101-3p
- hsa-miR-144-3p
- hsa-miR-153-3p
- hsa-miR-214-3p
- hsa-miR-31-5p
- hsa-miR-5692a
